Organism: Homo sapiens
Source: miEAA, NPInter mature

microRNAs (13):
hsa-miR-365a-3p, hsa-miR-21-3p, hsa-miR-2054, hsa-miR-365b-3p, hsa-miR-508-3p, hsa-miR-143-3p, hsa-miR-3153, hsa-miR-6884-5p, hsa-miR-4270, hsa-miR-338-3p, hsa-miR-568, hsa-miR-1275, hsa-miR-625-3p

microRNA set: FLOT2
